Crotalus lepidus lepidus: curated Gene Ontology annotations
Source: UniProt-GOA
Evidence codes: EXP inferred from experiment

extracellular region (cellular component, GO:0005576)
- P0DJN7 (Basic phospholipase A2 Cll-N6): located in, EXP PMID:15032748

A2-type glycerophospholipase activity (molecular function, GO:0004623)
- P0DJN7: enables, EXP PMID:15032748
